Phenotype: Purkinje cell axonal dystrophy
Species: Mus musculus
Database: Mouse Genome Informatics, Mammalian Phenotype annotations of single-gene genotypes
Description: Purkinje cell-autonomous progressive dystrophy leading to cell death, manifested by axonal swellings and degeneration of nerve terminals, while Purkinje cell dendrites remain largely unaffected
Identifier: MP:0013159
Parent terms: is a Purkinje cell degeneration; is a axonal dystrophy

Genes whose perturbation gives this phenotype (3):
- Gnptab (N-acetylglucosamine-1-phosphate transferase, alpha and beta subunits): Gnptab<nym>/Gnptab<nym> PMID:25107912
- tip (tippy): tip/tip PMID:25626522
- Herc2 (HECT and RLD domain containing E3 ubiquitin protein ligase 2): Herc2<Gt(AR0530)Wtsi>/Herc2<+> PMID:27528230
